# protein phosphatase 4 complex

Organism: Danio rerio
Source: Gene Ontology annotations
Aspect: cellular component
Evidence codes: IBA biological aspect of ancestor; IEA electronic annotation

A protein serine/threonine phosphatase complex formed by the catalytic subunit of protein phosphatase 4 plus one or more regulatory subunits.

Genes annotated directly (3):
- ppp4r2a (protein phosphatase 4, regulatory subunit 2a): part of, IEA; IBA
- ppp4r2b (protein phosphatase 4, regulatory subunit 2b): part of, IEA; IBA
- ppp4r3a (protein phosphatase 4 regulatory subunit 3A): part of, IBA

Identifier: GO:0030289
Parent terms: is a protein serine/threonine phosphatase complex
